gfi1
Homo sapiens, Harmonizome dataset GeneRIF Biological Term Annotations

growth factor independent 1 transcription repressor. This gene encodes a nuclear zinc finger protein that functions as a transcriptional repressor. This protein plays a role in diverse developmental contexts, including hematopoiesis and oncogenesis. It functions as part of a complex along with other cofactors to control histone modifications that lead to silencing of the target gene promoters. Mutations in this gene cause autosomal dominant severe congenital neutropenia, and also dominant nonimmune chronic idiopathic neutropenia of adults, which are heterogeneous hematopoietic disorders that cause predispositions to leukemias and infections. Multiple alternatively spliced variants, encoding the same protein, have been identified for this gene. [provided by RefSeq, Jul 2008] (NCBI Entrez Gene Database, 2672)

Set type: biological term
Association: gene-biological term associations from literature-supported statements describing functions of genes
Measurement: association by literature curation

Genes (27):
RUNX1T1, ARIH2, CD34, CYP27B1, ZBTB17, GFI1B, AJUBA, CEBPE, CDKN2B, HOXA9, PBX1, GATA3, ITGB1, SOCS1, N4BP2L2, KDM1A, CBFA2T3, BAX, ETS1, CDKN1A, CBFA2T2, PRDM5, ELANE, HDAC1, EHMT2,
TP53, GFI1
